GO term: cortical granule
Species: Rattus norvegicus
Database: Gene Ontology annotations
Description: A secretory vesicle that is stored under the cell membrane of an egg. These vesicles fuse with the egg plasma membrane as part of egg activation and are part of the block to polyspermy.
Identifier: GO:0060473
Parent terms: is a secretory granule
Aspect: cellular component
Evidence codes: IEA electronic annotation; ISO sequence orthology; ISS sequence or structural similarity

Genes annotated directly (7):
- Astl (astacin like metalloendopeptidase): located in, IEA; ISO
- Myh9 (myosin, heavy chain 9): located in, ISS; IEA; ISO
- Calr (calreticulin): located in, ISS; IEA
- Hexb (hexosaminidase subunit beta): located in, ISS; IEA; ISO
- Nlrp5 (NLR family, pyrin domain containing 5): located in, ISO
- Padi6 (peptidyl arginine deiminase 6): located in, IEA; ISO
- Calr4 (calreticulin 4): located in, IEA
